Pathway: formaldehyde oxidation II (glutathione-dependent)
Species: Saccharomyces cerevisiae
Database: YeastCyc, ConsensusPathDB

Genes (3):
FDH1, SFA1, YJL068C
